Floating-Harbor syndrome
Caenorhabditis elegans, Alliance of Genome Resources disease annotations

A syndrome characterized by growth retardation, proportionate short stature, delayed bone age, delayed speech development and facial features including triangular shape, deep-set eyes, long eyelashes, bulbous nose, wide columella, short philtrum, and thin lips that has material basis in heterozygous mutation in the SRCAP gene on chromosome 16p11.2.

Identifier: DOID:0111358
Synonyms: FLHS; Leisti-Hollander-Rimoin syndrome; Pelletier-Leisti syndrome
Parent terms: is a autosomal dominant disease; is a ventricular septal defect; is a syndrome; is a Growth Disorders; is a Multiple Abnormalities; is a Craniofacial Abnormalities
Evidence codes: IEA electronic annotation

Associated genes (1):
- ssl-1 (Helicase ssl-1): implicated via orthology, IEA based on SRCAP (Hsa)
